Stiff hip
Homo sapiens, Human Phenotype Ontology gene annotations

A sensation of tightness in the hip joint when attempting to move it, especially after a period of inactivity.

Identifier: HP:0025262
Synonyms: Hip stiffness
Parent terms: is a Joint stiffness

Genes with this phenotype in their diseases (1):
- PLA2G6 (phospholipase A2 group VI): PLA2G6-related neurodegeneration, adult-onset (ORPHA:199351, frequent)
